Set: PMC11551338-pnas.2411189121.sd01.xlsx-PXR-Unnamed_0_NR1I2
Species: Homo sapiens
Database: Harmonizome dataset Rummagene Transcription Factor Associations 2026
Study: PMC11551338
Set type: transcription factor
Association: gene-transcription factor associations from automated text-mining of biomedical literature
Measurement: association by text-mining

Genes (499):
BNIP3, RNASE4, ELL2, SC5D, AGPAT2, ANXA1, KALRN, HIGD1A, PLBD1, ABCG1, CCK, MX1, IL32, RBP2, GDE1, BMP4, ANPEP, GSTM4, ACAT2, SLC35B2, ACLY, TM4SF20, APEX1, BLVRB, SPRR3,
IVNS1ABP, DSTN, SLCO2B1, LPIN1, SULT1E1, CYCS, IGFBP2, CKB, INPP5D, CALML4, ELOVL5, SOX4, TSC22D3, FTH1, MAPK6, PGP, CSRP1, LDLR, BEX3, ACSS2, HELZ2, TM9SF3, APOC1, TMEM62, SRI,
PPA1, PRR15L, HPGD, ADAR, HSP90B1, C17orf78, C12orf75, SUSD2, RHOB, KLK7, TSKU, SAV1, CDK2AP1, DAPK3, POR, ATP6V1E1, LETMD1, SQSTM1, APOB, VLDLR, TTR, SQLE, PARP9, MYL6, FAM171A1,
PRDX5, PBX1, CLDN4, SPSB1, CLDND1, CSRNP1, FCGRT, ELFN2, MPC1, ETHE1, NCSTN, PNPLA2, NAAA, ABCG2, COMT, STOM, UGCG, APOBEC3A, SIAE, PIGR, BAZ1A, TM4SF5, S100P, TSPAN8, RTN4,
ANXA4, KRT20, DDX60, UGT2B15, NEU1, SLC17A8, TFF2, PPARG, SPNS2, INO80C, KLHDC3, PLAU, CAPN2, SLC26A3, AOC1, SERPINB5, CLCA4, RAI14, LITAF, AGR3, CFLAR, GSN, PRSS22, FAM43A, RAB11FIP1,
HMOX1, HMGCS1, SLC25A3, HMGN1, SEMA5A, SFN, RARA, APOC3, PLXNB1, VEGFA, IDH1, NIPSNAP1, LRP4, EFNA2, FADS1, TMEM176A, RAPGEFL1, DHCR7, PCK1, FLVCR1, IFI6, RBCK1, ALDOC, B3GNT5, IL1RN,
TBCK, QPRT, DEPP1, SLC20A1, MT-CO1, LY75, DDIT4, ANXA13, ISG20, RAB27A, STAT1, CYP4F2, DHRS9, PGD, GPX3, TFF3, UBALD2, HMGCR, ERBB2, ERG28, IDI1, CLRN3, COX20, CETN2, DHCR24,
TGFBI, DNAJC1, ATP2B4, FAM3D, SORL1, SPINK4, GJB1, CYP51A1, LMO4, MVK, AKAP12, TMEM245, CDH3, POU2F3, PPIF, C3, MUCL3, IFT22, CDKN1C, FA2H, BLCAP, FADS2, LRP1, PARP12, ADH4,
EBP, DMKN, ALDH1A3, CFB, DUOX2, ANKRD9, SKAP2, HSD17B12, IL1R2, MMP28, NHERF2, CBX6, MMP10, CLDN7, SEMA4B, RHOD, COL17A1, PPP1R15A, CXCL8, LAMC2, EEIG1, AREG, ZFAND5, NOS2, SLC45A3,
TPM1, ELP3, STK39, EPCAM, SHFL, LGALS3BP, AK1, SOWAHA, MEA1, PRSS3, LPGAT1, ESAM, FAM219A, KCNK1, ASPH, PROM1, DYNLRB1, AFDN, NAB1, FDFT1, ABL1, SECTM1, TP53INP2, SYNGR2, OAS2,
TSPAN18, BMAL2, HSD17B11, DSP, DUSP5, CAPN5, PDE9A, SFTA2, SH3BGRL, TBL2, ICAM1, CRYZ, CLCN3, SEC14L1, TM7SF2, PPIA, PROM2, ITM2C, IFI27, MXI1, RAC1, CLINT1, COL6A1, OAF, SLC10A2,
LCOR, JUND, FAT1, MOGAT2, STARD4, DHRS1, TTC38, CYP3A4, HMGA1, WBP2, EIF4B, JUN, F5, CCND1, MT-ND5, FDPS, KLF6, CITED2, DBI, SELENBP1, CLDN23, MSMO1, MYO6, KCTD1, CDA,
BIK, GM2A, ACTB, MUC13, SULF2, DUSP1, HEPH, GPAT3, AXL, STARD10, EGFL7, SCD, SAT1, FICD, PRXL2A, SDCBP, FABP6, MX2, PLP2, AXIN2, MMAB, CTSE, IER2, CDK16, ZMYM3,
RUSC1, MYORG, NSDHL, GSTO1, GPRC5A, FOSL1, STXBP1, BCL9L, LGALSL, TXNRD1, TCN1, TMEM167A, AGMO, SLC29A2, MUC20, CEACAM1, CSTB, MYLIP, GNAI2, PTRHD1, SNX9, TMEM176B, VIPR1, SLC25A23, AGRN,
TESC, MAGED1, AGR2, FASN, TEAD1, ADGRG7, SPRED1, LAMA1, SLC39A14, CLUH, DNTTIP1, ANXA5, TMEM54, REN, CD82, BAAT, ABHD3, AFP, RAMP1, CHAC1, NRIP3, BNIP3L, UGT2B7, INSIG1, ACSL1,
SCNN1D, TRIB3, PLLP, SPRR1B, ANXA10, MLXIPL, RDH11, TMEM253, SERPINA1, RNASET2, CIDEC, APOA4, PRXL2B, RBPJ, TFPI, IFIT1, SLC2A6, TMEM141, RNASE1, ZNF165, BTD, MVD, SSR2, CLDN3, MICA,
TMEM97, RTP4, KRT80, TRIM29, PSCA, NFKBIB, GMDS, NDNF, MYL12A, PCYT2, PPP1R3G, NR1H4, FABP1, NET1, C1QTNF1, KMT2D, PITPNC1, ABCB1, PLAUR, TMT1A, REG4, DIP2B, CYP2C9, TM4SF1, MMP12,
EDN1, SLC6A20, CYP2C19, VDAC2, TMED3, PRELID3B, TM4SF4, SPRR1A, CRIP1, SERPINE2, PNRC1, SLC25A1, PLA2G2F, IL6R, GPX4, SLC46A3, C2orf72, GLUL, GNAS, WEE1, SEMA7A, ACTG1, TSPAN13, SLC35D1, C8G,
SLC16A1, MBOAT1, ULK1, GUK1, GOLM1, LSS, PRAP1, PNKD, CYB5A, NTHL1, ARRDC4, JPT1, TMBIM1, CDH17, SMARCD1, ANGPTL4, CA9, LPIN2, ERRFI1, LRATD1, HILPDA, SGK1, CYBRD1, PLIN2, ENO1,
CTSB, UPP1, MAP3K20, IQGAP2, GLO1, CDKN1A, LYPD8, CEACAM7, CREB3L1, EZR, AKR1C4, ACSL3, CADPS, SMIM3, IFITM3, TACSTD2, ENC1, OAZ1, XAF1, CYP3A5, SDC3, GPX1, ATF3, BRI3BP
